Organism: Homo sapiens
Source: miEAA, GO Annotations indirect mature

microRNAs (35):
hsa-miR-617 hsa-miR-30e-5p hsa-miR-6079 hsa-miR-890 hsa-miR-1-3p hsa-miR-944 hsa-miR-877-3p hsa-miR-6873-3p hsa-miR-7110-3p hsa-miR-522-3p hsa-miR-137-3p hsa-miR-3140-3p hsa-miR-3148 hsa-miR-2054 hsa-miR-124-3p hsa-miR-21-5p hsa-miR-4462 hsa-miR-4261 hsa-miR-4698 hsa-miR-95-5p hsa-miR-6505-3p hsa-miR-6820-3p hsa-miR-888-5p hsa-miR-3617-5p hsa-miR-6817-3p
hsa-miR-106b-5p hsa-miR-3164 hsa-miR-641 hsa-miR-452-3p hsa-miR-30a-5p hsa-miR-192-5p hsa-miR-676-5p hsa-miR-6515-3p hsa-miR-224-3p hsa-miR-1236-3p

microRNA set: cytoplasmic actin-based contraction involved in cell motility (GO:0060327)
